Organism: Saccharomyces cerevisiae S288C
Source: Alliance of Genome Resources disease annotations
Evidence codes: IEA electronic annotation

Associated genes (1):
- MSH4 (MutS family protein MSH4): implicated via orthology, IEA based on MSH4 (Hsa)

Disease: spermatogenic failure 2
A spermatogenic failure that is characterized by azoospermia or severe oligozoospermia that has material basis in homozygous or compound heterozygous mutation in the MSH4 gene on chromosome 1p31.
Identifier: DOID:0070164
Synonyms: ASG; aspermiogenesis factor; SPGF2
Parent terms: is a autosomal dominant disease; is a spermatogenic failure
